Organism: Homo sapiens
Source: ChEA3 tissue library, prostate
Content: genes co-expressed with the factor in samples of this tissue

Co-expressed genes (300):
ZNF670-ZNF695, TEX9, OLA1P3, AL023806.1, ALG11, GADL1, KLRD1, FGF13, CCDC125, ZNF519, AKR1B15, TPH2, KYNU, WTIP, ERVW-1, ZFP14, STK33, ZNF793, ZNF200, CYB5R4, NIBAN3, ABCA9, ACOT11, C4BPB, C12orf76,
ZNF347, ZNF445, B4GALNT2, ZNF562, CLN5, RP11-455G16.1, CCDC30, SLC14A2, SLFN12L, ZNF493, ZNF667, ATXN3, HELB, KIR3DX1, CAPS2, KLF8, PDE6A, ZSCAN30, CYB5R5, ZNF891, PCDHA4, RP11-10O17.1, CCDC122, MYORG, WHAMMP3,
GLIPR1L2, ODF2L, LINC02898, RPAP2, SLC27A5, SPATA6L, TOGARAM2, GSG1, ASPA, FAM241A, DPY19L2P2, ZC3H11D, NOPCHAP1, RP11-307A17.2, INO80C, KCNE4, ZNF506, RP11-308D16.2, ANKLE1, ZNF333, NPAP1, POU5F2, SMAD2, PPP2R2B, WHAMMP2,
SHC4, FRK, MIPOL1, FSIP2, KIAA2012, TTC7B, ATP9B, HTN1, EFCAB6, WDPCP, TMEM212, TCAF2, MTRFR, ZNF850, MTO1, SMG1P7, RP11-9J18.1, HLA-L, AGO3, RP11-153M7.3, SLC35E3, CTD-2554C21.2, TMEM45A, ZDHHC15, MAGI2,
SHPRH, HTRA4, HTN3, NEDD4, FAM47E, AC008072.1, C8orf34, REL, HYKK, KCNV1, INTU, ZNF471, CDKL5, RP5-1000K24.2, AC073333.1, PLEKHA5, ZNF280D, NXNL2, ZNF383, MCF2L2, ITK, MBD5, GALR1, SULT1B1, HLA-DQA1,
ZNF431, SFT2D2, ORC4, BLOC1S6, ABCA6, ASB3, EYS, ZNF382, ARL10, ZNF37BP, RPS6KA5, PARP15, ALPK1, FAM227A, KPNA5, AMN1, RABGAP1L, CNKSR3, CRYBB2P1, GYG2P1, FAM221A, ZNF26, KCNJ5, TCTN1, MACROD2,
IGFL4, CTC-281F24.3, ATP10B, APOL4, TSPAN10, FAM228B, CHST12, KLHL6, SBF2, DDHD1, RP11-124L9.2, ZNF483, ZNF568, ZNF675, ZNF268, SPEF2, ZNF611, TVP23C, MPV17L, KIAA1328, CFLAR, DNAL1, RILPL2, C4orf36, GABPB2,
CA5B, CTD-2311M21.2, CACNB4, UNC80, ACSM2A, REV3L, NTRK3, XKR4, CTD-2245F17.3, TAC4, ZNF426, HERC2P5, GTF2IRD2, KRABD5, AP4S1, ZNF345, ADAM32, TMEM182, ZNF233, HERC2P8, TBC1D8B, ZNF814, ZNF37A, EFHC1, ZNF665,
CEP43, PEAK1, GTF2IP7, DYNAP, TESPA1, SSTR2, ABRAXAS1, OPHN1, RP11-646I6.3, HOOK3, CFAP70, LRRC57, NPIPB4, TIGD1, ACSM2B, TSSC2, CATSPER2, SHISA9, TMC2, MED9, PTCHD1, SLC9A4, MYLK3, ASTN2, SSBP2,
KLHL33, CTCFL, TFPI, RYR3, AL136097.1, CCDC171, IYD, PRDM7, TBCK, DET1, ZNF621, ZNF429, CFAP54, CDH8, CACNA1A, CATSPERG, DCDC1, ACBD7, CCDC148, RP11-226E21.4, DRC8, CECR7, SCART1, TET2, ADAMTSL3,
ZNF571, EPPIN, MAB21L3, ADCY2, NBPF9, DMAC2L, LHFPL5, EXOSC6, ZNF713, ZNF283, SCAI, ZNF440, NOTCH2NLA, ZBTB25, PARP11, ANKS4B, CSPG4P12, ZNF660, LINC00680, DELEC1, UGGT2, LPAL2, DIP2C-AS1, ZNF549, AC009060.1,
FBXL2, SLC1A6, ARHGAP15, FBXL20, POC1B, SLC60A2, ZNF439, CARINH, C5AR2, ICA1L, MORC4, ZNF141, CCDC32, GPALPP1, TMEM192, OR7E94P, AC156455.2, SRD5A1, ZNF587B, MDM4, AC079753.4, UTS2B, PRDM5, POLR2J2, C2CD3

Transcription factor: ZNF470 (zinc finger protein 470)
